# Faim3 (Fc fragment of IgM receptor)

Organism: Mus musculus
Source: RegNetwork

Targets (3):
Cd19, Cd40lg, Cd79a
